Gene set: NCI-H841
Species: Homo sapiens
Database: Enrichr library DepMap CRISPR GeneDependency CellLines 2023
Set type: genes whose CRISPR knockout reduces the fitness of a cancer cell line
Resource: https://depmap.org/

Genes (381):
AARS2, ABHD15, ACAP1, ACSL3, ADAMTSL5, ADAT2, AHCYL1, AIFM1, ALDOC, ANKRA2, APOC1, AQP7, ARPP19, ASB6, ATG3, ATP5PO, ATPAF2, AURKAIP1, BCDIN3D, BCS1L, BIRC6, BOLA3, BRCA1, BRICD5, C17orf58,
C1QBP, C1QTNF1, CA11, CACNA1G, CACNB3, CACYBP, CAD, CARS2, CATSPER1, CCDC12, CCDC51, CCDC87, CDIN1, CDK6, CDS2, CEP170, CEP55, CFAP57, CFDP1, CHCHD5, CHD8, CHTF8, CIART, CIT, COA5,
COA6, COA7, COG4, COQ2, COQ5, CORO6, COX10, COX18, COX19, COX4I1, COX5B, COX6B1, COX6C, CPAMD8, CRYBA1, CRYBB3, CRYGD, CS, CSH2, CSTF2, CUL2, CXXC1, CYB5B, CYC1, CYP2A13,
DAND5, DARS2, DHX30, DIAPH3, DIP2B, DMRTC2, DNAAF5, DNAJA1, DND1, DPH1, DPH2, DPH6, DPY30, DROSHA, EARS2, EED, EEFSEC, EHMT2, EIF5B, ELL3, ELMO2, ELMOD3, ELOF1, EMC1, EMC4,
ENPP7, ENSA, EP300, ERAL1, ESCO2, FAAP100, FARS2, FASTKD5, FBXL6, FBXW9, FERMT2, FKBP1A, FLII, FOXO3, FOXRED1, FPGS, FZR1, GATAD2A, GFM1, GGN, GLRX5, GOLGA8M, GOT2, GPR137, GRSF1,
GTPBP10, GTSE1, H2AC8, H3C4, HCN2, HECTD1, HEMK2, HNRNPA1, HNRNPA2B1, HSD17B10, HSD3B7, HSF1, HUS1, IBA57, IGSF3, ILK, IMPDH2, INHBE, IRS2, ITGAV, ITGB5, JMJD6, KATNB1, KCNA10, KCNC1,
KDM8, KDSR, KIAA2013, KIF14, KIF18B, KIFBP, KNTC1, KRAS, LARS2, LIAS, LIN54, LLPH, LMNA, LRRC37B, LSM12, LST1, LYL1, MAG, MANF, MAPRE1, MARCHF5, MEN1, METTL1, METTL17, MIB1,
MICALL1, MIPEP, MPV17, MRE11, MRM2, MRPL14, MRPL15, MRPL16, MRPL17, MRPL20, MRPL23, MRPL24, MRPL28, MRPL3, MRPL30, MRPL40, MRPL46, MRPL47, MRPL48, MRPL50, MRPL58, MRPL9, MRPS17, MRPS18B, MRPS2,
MRPS25, MRPS27, MRPS28, MRPS30, MRPS31, MRPS35, MRPS6, MRPS7, MRPS9, MT1F, MTERF3, MTFMT, MTG1, MUS81, MYBL2, MYO1G, MYO9B, MZT2A, NAF1, NCKAP1, NCOA6, NDE1, NDUFA1, NDUFA2, NDUFA3,
NDUFA6, NDUFA8, NDUFA9, NDUFAF3, NDUFAF4, NDUFAF5, NDUFAF7, NDUFB11, NDUFB4, NDUFB5, NDUFB6, NDUFB8, NDUFC1, NDUFS1, NDUFS2, NDUFS3, NGRN, NOA1, NPEPPS, NSMCE1, NSMCE2, NSUN4, NTAN1, NUPR2, OAS3,
OR1D5, OR2T2, OR4C46, OR4N2, OR7G2, PALB2, PARN, PARS2, PAXIP1, PDCD5, PDCD6IP, PDCL, PDCL3, PDE12, PDS5A, PDSS1, PEF1, PHF12, PIGO, PIGS, PKN2, PLEKHM1, PLIN4, POLG, POLG2,
POLR1G, POM121, PPA2, PPIH, PRKRIP1, PRODH2, PRORP, PSTK, PTK2, PYURF, RAD51B, RAPGEF2, RARS2, RBM10, RCC1L, RELA, REM1, REV3L, RHOA, RHOH, RHPN1, RMND1, RMND5A, RNF123, RNF168,
RNF40, RNF41, RPUSD3, RPUSD4, RTN4IP1, SACK1C, SCG5, SCNM1, SCYL1, SEPHS2, SEPSECS, SETDB1, SFR1, SIGLEC11, SINHCAF, SLC25A26, SLC25A51, SLC38A2, SLC39A10, SLC4A5, SLF2, SMG8, SNRPA, SNX32, SP3,
SPAG5, SPIC, SPRING1, SREBF1, SSH2, SSR2, STAG2, STAMBP, SUZ12, SYNPO2L, TADA2A, TAF5L, TAF6L, TECR, TEFM, TIMMDC1, TLCD1, TMEM167A, TMEM208, TMEM41A, TNS3, TOMM70, TOX4, TRAF4, TRIT1,
TRMT10C, TRMT6, TRUB2, TSLIG3B, TUBA1A, TUBE1, TWF1, TXN2, TXNRD1, TYRO3, UBE2K, UBE2S, UBE2V1, UQCC3, UQCRB, VCL, VPS4A, WARS2, WDR83OS, WDTC1, XRCC2, XYLT2, YAP1, YME1L1, ZC3H13,
ZNF143, ZNF322, ZNF486, ZNF593, ZNF730, ZNF91
